# mmu-miR-152-5p

Organism: Mus musculus
Source: DIANA-TarBase v9

Targets supported by HITS-CLIP (66):
2900026A02Rik Abcc1 Acaa2 Ahnak Apaf1 Apbb2 Axin1 Cadm1 Ccdc71l Cd36 Cebpb Cntrl Cwf19l2 Dennd4c Dgkd Ehd4 Elmo1 Ggnbp2 Glg1 Glipr2 H4c14 Heatr5a Iffo2 Ipo7 Kpnb1
Lpcat2 Mapkapk2 Myo5a Myo9b Nfxl1 Nipbl Odf2l Osbpl8 Otud5 Parp11 Pea15a Pip4k2a Plec Plekhm3 Plk2 Ppp1r3b Ppp4r3a Ppp4r3b Ptpn6 Pum1 Rapgef2 Rbms1 Rock2 Seh1l Sipa1l2
Son Stat2 Syne1 Tardbp Tent2 Tet3 Tgif1 Tle4 Tm6sf1 Tubb5 Uchl5 Uso1 Xpo4 Xrn2 Zbtb10 Zbtb41
